IRX5 (iroquois homeobox 5)
Homo sapiens, ChEA3 tissue library, ovary

Content: genes co-expressed with the factor in samples of this tissue

Co-expressed genes (300):
RTN4RL1, CRH, TPSP2, GATA3, IRX2-DT, FOXI1, SPMAP2, DUSP13B, PSMD6, IRX4, VGF, CYP4F22, DBNDD1, IRX2, ATP5F1AP2, G6PD, MSRB2, EEF1A2, CTD-2086L14.1, NME1-NME2, PRDX1P1, SULF2, RPSAP17, TNFRSF18, HSPB1P2,
RPSAP66, LIN7A, PPIAP14, RPSAP53, TRIM37, RP11-77O7.1, CLPSL2, MAOB, AC073900.4, AC004129.9, SPTSSA, CIB3, SPATA2L, HEATR6, RPL23AP48, SMARCD2, RHOV, SULT2B1, MRPL35P2, RPSAP39, CTD-2576F9.1, PPM1D, RNFT1P3, RP11-514P8.7, RPL13P,
PHB1P20, RP11-64K12.1, NCOA3, BOLA1, RPSAP32, RPL7AP58, ATP6AP1, RPL10P15, AC018755.16, RPSAP19, RPSAP10, RHOD, BATF, KLF17P2, SYT12, CTC-550B14.1, INAFM1, RP11-283C24.2, RPS8P10, RPL17P43, PPIAP31, RPS17P13, SLC25A5P6, UBE2HP1, RPL36AP39,
HPDL, RP11-507E23.1, RPS24P8, RP11-983G14.3, LMTK3, EEF1GP1, SPTSSB, IRX3, RPSAP46, NELFCD, RP11-280O24.3, ZNRF1, ZG16B, AP1S1, SP6, RPL7AP25, RPSAP2, RP11-745A24.2, N4BP3, RPL7AP4, PPIAP23, NHERF1, RPSAP29, RPL36AP45, CYCSP39,
KRT32, ST6GALNAC4, RPL12P41, NMB, EEF1B2P4, RPL23AP96, RPSAP42, NHP2P2, RPL7AP66, UFSP1, TMEM238, KRT18P25, HSPB1P1, RPS17P2, PFDN4, RP11-646D13.1, RPSAP76, RAD51C, KRT18P28, SCDP1, MRPL41, RP11-324J13.1, RPSAP7, MCCC2, RPL13P12,
CDK7P1, METRN, RP11-448N11.2, PRR7, EIF4A1P4, CHPF, AC104843.3, KB-1683C8.1, KRT18P35, RPL4P1, RPSAP49, RP11-621K7.1, B3GAT3, RP11-107F6.4, RP11-184C23.1, SLC25A43, RPL7AP14, PRLR, RPSAP45, NTRK2, TMEM52, CTD-2192J16.15, RPSAP8, NOC2LP1, AC007365.4,
KRT18P10, PPDPF, C2CD4D, BMP5, RP11-435F13.2, GYG1P3, RPSAP5, RPL23AP37, PIAS3, GNB2, HCN2, C19orf73, LRRC10B, RPL9P31, RPSAP15, TRBV20OR9-2, THOC7, PLOD3, AC073072.7, RPL12P10, ELF5, ASCL2, RP11-227H15.7, SDSL, KRT18P50,
FAM131C, RPSAP43, INPP5J, RPS15AP40, RPL12P26, RPL23AP77, IGHE, RPL12P19, BCAS2, ARMC10P1, RP11-630I5.1, RP11-494K3.2, ENDOG, STMN3, ANXA9, H2AJ, MACROD1, ABHD12, RPSAP27, RPSAP14, RPL24P2, SH3BGRL, RPL4P2, RPL7AP57, CCDC47,
ATP5F1EP2, RPL18P11, GOLT1A, LAGE3, RPS2P55, APPBP2, NHP2, RP11-462L8.2, FNDC10, RPS3AP41, UGT1A8, NME2, RPL13, USP32, RP11-371A22.1, CFAP99, BTF3P8, BTF3P2, GPR150, RPL7AP6, SPATC1L, AC019050.1, GALNS, PADI3, NICOL1,
RAB3A, SYT3, KRT18P39, CDIPT, RPL7AP71, RPSAP40, RP11-133K1.1, AC005017.2, EEF2, RP11-134F2.7, RP11-1085N6.1, BEST4, RPL7AP31, RPS6KB1, DHCR7, RPSAP47, RPS15AP1, CEP15, PHB1P11, SREBF1, RPSAP3, TUBD1, CBX1P4, CTD-2186M15.1, SPDEF,
RP11-1O7.1, CEND1P1, RP13-672B3.2, RPS2P48, RP11-8J23.1, STC1, EFNA3, MVD, CNIH2, RP11-93L14.1, RP11-183G22.1, KRT18P68, ETFA, RP4-612B15.2, KRT83, MIR1199, PLPPR2, GCSH, ARHGDIG, RPL12P2, RP11-6K23.1, EPN3, RP11-5P22.1, RP11-51F16.8, ZEB2P1,
RP11-343C2.11, RPL6P2, TPT1P6, KRT8P7, MPG, MCRIP2, RP11-399E6.2, RNF208, RPSAP54, NPDC1, RPL6P7, LAD1, P2RX2, KRT18P19, RP11-140L24.3, RP11-575C1.1, HMGN2P13, CHLSN, RPL5P8, TYSND1, RP11-242C24.2, PHLDA2, PTPA, RPS2, RPL35P1
